# TIF4632

Organism: Saccharomyces cerevisiae
Source: YeastEnrichr library PPI Hubs BioGRID 2018
Set type: interaction partners of the named gene

Genes (64):
AIM4 CBC2 CBF5 CBK1 CCR4 CDC11 CDC28 CDC33 CRM1 DCP2 DED1 DHH1 DPB2 DSN1 GAR1 GFD1 GIS2 HEK2 HHF1 HMT1 HOG1 IRC20 KSP1 LSM1 LSM4
MAG1 MAG2 MMS22 MPE1 MSL5 MUD1 MUD2 NAB2 NAM8 NOP1 NPL3 NRD1 PAB1 PRP11 PSP2 PUB1 PUF3 RIM11 RPB3 SBP1 SCD6 SCP160 SGN1 SIZ1 SNU71
STO1 SUI1 SUI2 TIF1 TIF2 TIF3 TIF4631 TIF5 TMA108 TMA46 UBC9 ULP2 URN1 YRA1
